PD134703
Homo sapiens, Probes & Drugs

Targets (4):
- BRD2 (bromodomain containing 2): biochemical pActivity 7.8
- BRD3 (bromodomain containing 3): biochemical pActivity 7.89
- CREBBP (CREB binding lysine acetyltransferase): biochemical pActivity 6.2
- BRD4 (bromodomain containing 4): biochemical pActivity 7.82
